Chordoid glioma of the third ventricle
Homo sapiens, Enrichr library Rare Diseases AutoRIF ARCHS4 Predictions

Set type: genes associated with a disease
Resource: https://amp.pharm.mssm.edu/geneshot/

Genes (200):
SLC4A2, RCC2, EIF3C, GLUD1, PRRC2B, BAG6, TBC1D9B, HNRNPL, NOP9, NACC1, EIF4G1, NELFB, ANKRD52, AKT1, DYNC1H1, RUSF1, MCM3AP, GSE1, SLC39A7, MOGS, JPT2, SRCAP, CAD, CEP170B, REPIN1,
APH1A, KRT8, HIRA, CANX, SACK1H, CLTC, CBS, CENPB, FGFR4, AP3D1, DDR1, DDB1, HTT, CNOT12, FUBP3, CDC42BPB, ZBTB12, PTPN11, SNRNP200, NUP205, STRN4, INCENP, TSKU, SMPD4, GCN1,
PTMS, ST14, CLDN7, LRPPRC, ACIN1, GTF2I, PLXNB1, GANAB, PCNX3, LRP5, CMTM4, ARHGEF16, AARS1, CTNNA1, DDX42, ARHGAP35, MYH14, PLXNB2, CLUH, PIEZO1, DAG1, CARM1, SCAF1, LMNB2, UBR4,
CNOT3, VAV2, SLC39A14, ATRN, HDGF, UBA1, PPP5C, PDIA4, AHCY, PRR12, SMARCD2, SCRIB, TJP2, INTS1, PTPRF, TAOK2, CGN, PSMD3, CHD4, EPHB4, MYBBP1A, LSR, POM121, PRPF19, HNRNPU,
SEC16A, FAM168B, HNRNPUL1, EP400, UPF1, RAI1, CDH1, SUPT6H, EPHX1, CNOT1, PRRC2A, MLEC, PKD1P1, NCOR2, ZNF768, MTA1, SMARCD1, ILF3, ALDH4A1, TMEM63B, UBQLN4, GTF3C1, ACLY, CCAR2, SLC25A10,
MGAT4B, LMNB1, HYOU1, U2AF2, PTPA, CTNND1, CAMSAP3, KHSRP, DVL3, UBTF, DIDO1, NHSL3, GBF1, FBXL19, SREBF2, RAD23B, HUWE1, SND1, POLR2A, CERS2, KDM3B, ERF, EIF3B, ESRP2, VARS1,
STARD10, ERBB3, RNF40, TRRAP, BLTP2, NFE2L1, MMP15, SMG5, PTBP1, KDM5C, PRPF8, BCAR1, CABIN1, HCFC1, TRIM28, MAZ, SRRM2, ZNF664, LRRC59, HDLBP, PLCB3, EPS8L2, ACACA, TRAF7, LONP1,
TAF15, INPPL1, SPINT1, PRKDC, EEF2, CDK16, USP5, ATXN2L, NUMA1, PLCG1, CLDN4, IPO7, PHRF1, CCDC85C, ACTN4, CHERP, P4HB, LARP1, NONO, ATN1, SENP3, HNF4A, ABL1, ZC3H7B, NOMO1
